Organism: Caenorhabditis elegans
Source: Gene Ontology annotations
Aspect: molecular function
Evidence codes: EXP inferred from experiment; IBA biological aspect of ancestor; IEA electronic annotation

Genes annotated directly (1):
- sqv-3: enables, EXP PMID:11005858; IEA; IBA

GO term: xylosylprotein 4-beta-galactosyltransferase activity
Catalysis of the reaction: UDP-galactose + O-beta-D-xylosylprotein = UDP + 4-beta-D-galactosyl-O-beta-D-xylosylprotein.
Identifier: GO:0046525
Synonyms: UDP-galactose:xylose galactosyltransferase activity
Parent terms: is a UDP-galactosyltransferase activity; is a catalytic activity, acting on a glycoprotein
